# abnormal dermatoglyphics

Organism: Homo sapiens
Source: Harmonizome dataset HPO Gene-Disease Associations
Set type: phenotype
Association: gene-phenotype associations by mapping disease genes to disease phenotypes
Measurement: association by data aggregation

An abnormality of dermatoglyphs (fingerprints), which are present on fingers, palms, toes, and soles. (Human Phenotype Ontology, HP_0007477)

Genes (138):
- A2ML1 (alpha-2-macroglobulin like 1)
- ABCD3 (ATP binding cassette subfamily D member 3)
- AIP (AHR interacting HSP90 co-chaperone)
- AMACR (alpha-methylacyl-CoA racemase)
- ANKRD11 (ankyrin repeat domain 11)
- ARID1A (AT-rich interaction domain 1A)
- ARID1B (AT-rich interaction domain 1B)
- ASXL1 (ASXL transcriptional regulator 1)
- ATP6V0A2 (ATPase H+ transporting V0 subunit a2)
- ATR (ATR checkpoint kinase)
- B3GLCT (beta 3-glucosyltransferase)
- B4GALT7 (beta-1,4-galactosyltransferase 7)
- BAZ1B (bromodomain adjacent to zinc finger domain 1B)
- BMP4 (bone morphogenetic protein 4)
- BRAF (B-Raf proto-oncogene, serine/threonine kinase)
- CCBE1 (collagen and calcium binding EGF domains 1)
- CD96 (CD96 molecule)
- CHD7 (chromodomain helicase DNA binding protein 7)
- CHRNA1 (cholinergic receptor nicotinic alpha 1 subunit)
- CHRND (cholinergic receptor nicotinic delta subunit)
- CHRNG (cholinergic receptor nicotinic gamma subunit)
- CHST3 (carbohydrate sulfotransferase 3)
- CLIP2 (CAP-Gly domain containing linker protein 2)
- CREBBP (CREB binding lysine acetyltransferase)
- DDX11 (DEAD/H-box helicase 11)
- DHCR7 (7-dehydrocholesterol reductase)
- DHODH (dihydroorotate dehydrogenase (quinone))
- DIS3L2 (DIS3 like 3'-5' exoribonuclease 2)
- DOCK6 (dedicator of cytokinesis 6)
- DOK7 (docking protein 7)
- DPAGT1 (dolichyl-phosphate N-acetylglucosaminephosphotransferase 1)
- EHMT1 (euchromatic histone lysine methyltransferase 1)
- ELN (elastin)
- EPHX1 (epoxide hydrolase 1)
- ESCO2 (establishment of sister chromatid cohesion N-acetyltransferase 2)
- EXT1 (exostosin glycosyltransferase 1)
- EYA1 (EYA transcriptional coactivator and phosphatase 1)
- FGD1 (FYVE, RhoGEF and PH domain containing 1)
- FGF9 (fibroblast growth factor 9)
- FGFR2 (fibroblast growth factor receptor 2)
- FGFR3 (fibroblast growth factor receptor 3)
- FIG4 (FIG4 phosphoinositide 5-phosphatase)
- FNBP4 (formin binding protein 4)
- G6PC3 (glucose-6-phosphatase catalytic subunit 3)
- GATA1 (GATA binding protein 1)
- GDF5 (growth differentiation factor 5)
- GTF2I (general transcription factor IIi)
- GTF2IRD1 (GTF2I repeat domain containing 1)
- HDAC4 (histone deacetylase 4)
- HDAC8 (histone deacetylase 8)
- HOXA13 (homeobox A13)
- HRAS (HRas proto-oncogene, GTPase)
- IFT122 (intraflagellar transport 122)
- KAT6B (lysine acetyltransferase 6B)
- KDM6A (lysine demethylase 6A)
- KMT2D (lysine methyltransferase 2D)
- KRAS (KRas proto-oncogene, GTPase)
- KRT14 (keratin 14)
- LIFR (LIF receptor subunit alpha)
- LIMK1 (LIM domain kinase 1)
- LRP4 (LDL receptor related protein 4)
- MAP2K1 (mitogen-activated protein kinase kinase 1)
- MAP2K2 (mitogen-activated protein kinase kinase 2)
- MED12 (mediator complex subunit 12)
- MYH3 (myosin heavy chain 3)
- NAA10 (N-alpha-acetyltransferase 10, NatA catalytic subunit)
- NBAS (NBAS subunit of NRZ tethering complex)
- NECTIN1 (nectin cell adhesion molecule 1)
- NIPBL (NIPBL cohesin loading factor)
- NOG (noggin)
- NRAS (NRAS proto-oncogene, GTPase)
- OFD1 (OFD1 centriole and centriolar satellite protein)
- PAX1 (paired box 1)
- PEPD (peptidase D)
- PEX1 (peroxisomal biogenesis factor 1)
- PEX10 (peroxisomal biogenesis factor 10)
- PEX11B (peroxisomal biogenesis factor 11 beta)
- PEX12 (peroxisomal biogenesis factor 12)
- PEX13 (peroxisomal biogenesis factor 13)
- PEX14 (peroxisomal biogenesis factor 14)
- PEX16 (peroxisomal biogenesis factor 16)
- PEX19 (peroxisomal biogenesis factor 19)
- PEX2 (peroxisomal biogenesis factor 2)
- PEX26 (peroxisomal biogenesis factor 26)
- PEX3 (peroxisomal biogenesis factor 3)
- PEX5 (peroxisomal biogenesis factor 5)
- PEX6 (peroxisomal biogenesis factor 6)
- PIEZO2 (piezo type mechanosensitive ion channel component 2)
- PIGL (phosphatidylinositol glycan anchor biosynthesis class L)
- PLOD3 (procollagen-lysine,2-oxoglutarate 5-dioxygenase 3)
- PTPN11 (protein tyrosine phosphatase non-receptor type 11)
- RAB3GAP1 (RAB3 GTPase activating protein catalytic subunit 1)
- RAB3GAP2 (RAB3 GTPase activating non-catalytic protein subunit 2)
- RAB40AL (RAB40A like)
- RAD21 (RAD21 cohesin complex component)
- RAF1 (Raf-1 proto-oncogene, serine/threonine kinase)
- RAPSN (receptor associated protein of the synapse)
- RB1 (RB transcriptional corepressor 1)
- RBM10 (RNA binding motif protein 10)
- RFC2 (replication factor C subunit 2)
- RIN2 (Ras and Rab interactor 2)
- RIT1 (Ras like without CAAX 1)
- RNU4ATAC (RNA, U4atac small nuclear)
- ROR2 (ROR family WNT receptor 2)
- RPS6KA3 (ribosomal protein S6 kinase A3)
- SALL4 (spalt like transcription factor 4)
- SEMA3E (semaphorin 3E)
- SETBP1 (SET binding protein 1)
- SIX6 (SIX homeobox 6)
- SLC16A2 (solute carrier family 16 member 2)
- SLC39A13 (solute carrier family 39 member 13)
- SMARCA4 (SWI/SNF related BAF chromatin remodeling complex subunit ATPase 4)
- SMARCAD1 (SNF2 related chromatin remodeling ATPase with DExD box 1)
- SMARCB1 (SWI/SNF related BAF chromatin remodeling complex subunit B1)
- SMARCE1 (SWI/SNF related BAF chromatin remodeling complex subunit E1)
- SMC1A (structural maintenance of chromosomes 1A)
- SMC3 (structural maintenance of chromosomes 3)
- SMOC1 (SPARC related modular calcium binding 1)
- SOS1 (SOS Ras/Rac guanine nucleotide exchange factor 1)
- SOX11 (SRY-box transcription factor 11)
- SPECC1L (sperm antigen with calponin homology and coiled-coil domains 1 like)
- TBL2 (transducin beta like 2)
- TBX2 (T-box transcription factor 2)
- TBX4 (T-box transcription factor 4)
- TCF12 (transcription factor 12)
- TCF4 (transcription factor 4)
- TFAP2A (transcription factor AP-2 alpha)
- TNNI2 (troponin I2, fast skeletal type)
- TNNT3 (troponin T3, fast skeletal type)
- TP63 (tumor protein p63)
- TPM2 (tropomyosin 2)
- TRPS1 (transcriptional repressor GATA binding 1)
- TWIST1 (twist family bHLH transcription factor 1)
- UBA1 (ubiquitin like modifier activating enzyme 1)
- UBR1 (ubiquitin protein ligase E3 component n-recognin 1)
- VPS13B (vacuolar protein sorting 13 homolog B)
- WNT7A (Wnt family member 7A)
- XYLT1 (xylosyltransferase 1)

Link: http://compbio.charite.de/hpoweb/showterm?id=HP:0007477
